# ZNF497 (zinc finger protein 497)

Organism: Homo sapiens
Source: ChEA3 tissue library, innate immunity
Content: genes co-expressed with the factor in samples of this tissue

Co-expressed genes (300):
GNRH1, ZBTB48, CAPN10, CCDC154, SHBG, HIGD1B, RP11-532L16.1, CYLC2, STN1, ZNF500, LRRC71, HSPB9, GAMT, LTO1, PDE6C, WDR45, WASHC2FP, CLP1, RPSAP14, GOLGA8VP, RBMY2FP, HDHD3, PMM1, RPS3AP34, NOC2LP1,
TRAPPC3, TBL3, CHCHD2P9, RP11-390P2.2, PLA2G10, CFL1P6, DPRX, KRT35, RPL7P56, CTC-448F2.6, RP11-440D17.6, AC016561.1, AC006366.3, GRXCR1, KRTAP9-1, MAS1LP1, RBMY2AP, RBMY2CP, RBMY2DP, RP11-1079K10.1, ELOBP4, OR2K2, RBMY2BP, FRG2KP, RP6-22P16.1,
CTB-25J19.1, RPL12P42, RP11-536C10.20, SLC9B1P4, SAR1AP3, MTCO1P17, RP11-54I5.1, RP11-216M21.4, SPATA31D1, AC105342.1, CH507-210P18.3, SPATA31D4, LDHAL6EP, CTD-2026G22.1, RP1-151B14.9, RSL24D1P11, OR7E111P, TMPRSS11GP, CH17-13I23.1, DEFB122, ISCA1P2, SIGLECL1, COPS5P1, AP004289.1, TCP11,
MTATP6P27, GRAMD4P7, PGAM2, RP11-294C11.2, SMCO1, FOXD4L4, SCML2P2, RP11-694I15.7, SLC5A11, FREM3, L3MBTL2, DSG4, CNTNAP3P5, NHP2P1, RNF17, SRP72P2, RP11-266L9.6, CILP, KLKB1, TMPRSS15, TCF3P1, RP11-403I13.4, RP11-404K5.2, RTP1, PGAM1P7,
NBPF7P, ANKRD18CP, ATP12A, DCDC2B, RP11-350E12.5, ALG1L6P, NOC2LP2, AGAP4, GTPBP3, RP11-23J9.6, TPTE, ZNF572, CALML4, R3HDML, DNAJA1P5, IL9RP3, BFSP2, KRTAP5-11, RP1-261D10.1, ERGIC3, ANGPTL3, RP11-766F14.2, TLK2P1, RP3-454G6.2, RP11-697E2.7,
MSTO2P, PPP1R26P1, CALCB, SDCBPP1, DNAJC19P5, RP11-1109M24.13, LETM1P2, AMY2A, HCG9P5, PTK6, RP11-526D8.7, ARGFXP1, DEDD, RP11-315D16.2, NEMP2, FAM30B, GOLGA6L7, RP11-467J12.2, BRAP, QRSL1, LY6G6E, PPIL2, TYR, ZNF214, SEPTIN7P1,
RPUSD2, GLIPR1L1, NDUFAF1, TRIM11, TRMT61A, FRG2C, FAHD2CP, NT5M, DYRK4, MAGIX, XXCOS-LUCA11.5, RPL7P15, INSL4, SOWAHA, RPS26P28, HNRNPA3P11, RP11-266I3.1, TLL1, GRAP, SETP11, SPATA31D3, NDUFB5P1, CCS, CATSPERT, OCEL1,
PTPRQ, INPP5E, RP11-430L17.1, ASB11, RP11-64C12.3, RP4-800G7.2, SAPCD1, SPAG7, NUBP2, TMPRSS2, GRK7, CCM2, HSD17B1, NLRP11, WBP2NL, CFAP47, INPP1, GPAA1P2, NSMCE4A, SCAND1, PYROXD1, LAMB4, RPL13AP25, RPL21P134, FAM110C,
DAPL1, DOK7, SYCP3, PEX39, PPOX, AC079807.3, OTOGL, CNTD1, RPL13AP6, TAS2R30, RP11-362F19.2, PAX6, PUF60, TSSC4, A1BG, CHKB, RP11-12J10.3, IMMP2L, RP11-401E5.2, TMEM200B, PA2G4P4, ZNF345, TMEM243, ARHGEF35, TMX2,
MCHR2, CTA-963H5.5, RP11-142C4.5, GTF3C5, POLR2J, PIK3IP1, UPP2, RP11-462D18.2, PABIR1, CDC7, RP11-89K11.1, DPM3, NANOGP1, RP11-318C24.1, GSTZ1, UPK3BL1, ZNF282, SLC39A5, AGA, TCERG1L, DNM1P46, FBXL15, CTD-2576F9.1, ZFAND2B, TMEM134,
RECQL5, RP11-163E9.2, LRRD1, C20orf96, RP11-212D19.4, MKRN9P, PIH1D2, INTS7, GEMIN7, AC093162.5, SSNA1, STAP1, FRG1EP, ANKRD18B, SSX3, NUDT14, RBM14, PHOSPHO2, RP11-627K11.1, BRMS1, RIDA, XX-CR54.1, CIAO2B, C1orf50, VILL,
UNC45A, FUNDC2P4, TRAF5, DDHD1, TMEM179, KRT19P2, SDHAF2, EHD3, TMEM187, SURF1, SCX, DRC10, CXXC1, NBDY, PVRIG, BEND4, TIMM22, NCKIPSD, XAB2, WASH3P, VRK3, ALOX12, PARP15, RPS4XP5, CTD-2501B8.1
